# increased length of allograft survival

Organism: Mus musculus
Source: Mouse Genome Informatics, Mammalian Phenotype annotations of single-gene genotypes

compared to controls, a greater length of time that transplanted tissue, in which the donor and recipient are genetically similar (same species) but not genetically identical, retains function and/or remains alive

Genes whose perturbation gives this phenotype (22):
- Btla (B and T lymphocyte associated): Btla<tm1Kmm>/Btla<tm1Kmm> PMID:16237069
- Cacnb4 (calcium channel, voltage-dependent, beta 4 subunit): Cacnb4<lh>/Cacnb4<lh> PMID:13525
- Ccl17 (C-C motif chemokine ligand 17): Ccl17<tm1.1Ifo>/Ccl17<tm1.1Ifo> PMID:12615900
- Ccl21a (C-C motif chemokine ligand 21 (serine)): plt/plt PMID:16272282
- Ccr1 (C-C motif chemokine receptor 1): Ccr1<tm1Cge>/Ccr1<tm1Cge> PMID:10619859
- Ccr4 (C-C motif chemokine receptor 4): Ccr4<tm1Pwr>/Ccr4<tm1Pwr> PMID:15593118
- Ccr5 (C-C motif chemokine receptor 5): Ccr5<tm1Blck>/Ccr5<tm1Blck> PMID:15307189
- Cxcr3 (C-X-C motif chemokine receptor 3): Cxcr3<tm1Wwh>/Cxcr3<tm1Wwh> PMID:11085753; Cxcr3<tm1Wwh>/Y PMID:11085753
- Fgl2 (fibrinogen-like protein 2): Fgl2<tm1Pam>/Fgl2<tm1Pam> PMID:15905589
- Flt3l (FMS-like tyrosine kinase 3 ligand): Flt3l<tm1Imx>/Flt3l<tm1Imx> PMID:15128773
- Foxn1 (forkhead box N1): Foxn1<nu-str>/Foxn1<nu-str>; Foxn1<nu>/Foxn1<nu> PMID:4929778
- Il13 (interleukin 13): Il13<tm2Anjm>/Il13<tm2Anjm> PMID:16816360
- Il2 (interleukin 2): Il2<tm1Hor>/Il2<tm1Hor> PMID:7602120
- Lrba (LPS-responsive beige-like anchor): Lrba<Gt(OST69142)Lex>/Lrba<Gt(OST69142)Lex> PMID:27824136
- Map3k14 (mitogen-activated protein kinase kinase kinase 14): Map3k14<aly>/Map3k14<aly> PMID:8299692
- Nos2 (nitric oxide synthase 2, inducible): Nos2<tm1Mrl>/Nos2<tm1Mrl> PMID:9989972
- Prkdc (protein kinase, DNA activated, catalytic polypeptide): Prkdc<scid>/Prkdc<scid> PMID:6823332; Prkdc<scid>/Prkdc<scid> PMID:7995938
- Sash3 (SAM and SH3 domain containing 3): Sash3<tm1Hlz>/Sash3<tm1Hlz> PMID:16227612
- Sucnr1 (succinate receptor 1): Sucnr1<tm1Dgen>/Sucnr1<tm1Dgen> PMID:18820681
- Tnfrsf13c (tumor necrosis factor receptor superfamily, member 13c): Tnfrsf13c<Bcmd1>/Tnfrsf13c<Bcmd1> PMID:15368291
- Tnfsf13b (tumor necrosis factor (ligand) superfamily, member 13b): Tnfsf13b<tm1Msc>/Tnfsf13b<tm1Msc> PMID:15368291
- Tnfsf14 (tumor necrosis factor (ligand) superfamily, member 14): Tnfsf14<tm1Wwh>/Tnfsf14<tm1Wwh> PMID:11901205

Identifier: MP:0004751
Parent terms: is a abnormal response to transplant
